# Bladder Outlet Obstruction

Organism: Homo sapiens
Source: miEAA, HMDD precursor

microRNAs (4):
hsa-mir-132, hsa-mir-204, hsa-mir-212, hsa-mir-221
